ventromedial hypothalamic nucleus
Mus musculus, Alliance of Genome Resources curated wild-type expression

Identifier: EMAPA:35916
Parent terms: is a hypothalamic nucleus; part of hypothalamus medial zone tuberal area
Aspect: anatomical structure

Genes expressed here (63):
- Crhr2 (corticotropin releasing hormone receptor 2): (TS28, RNA in situ) PMID:15514029
- Tafa1 (TAFA chemokine like family member 1): (TS28, knock-in reporter) PMID:32123192
- Lingo1 (leucine rich repeat and Ig domain containing 1): (TS27, immunohistochemistry) PMID:18186492; (TS28, immunohistochemistry) PMID:18186492
- Kcnip4 (Kv channel interacting protein 4): (TS28, RNA in situ) PMID:16112838
- Ahi1 (Abelson helper integration site 1): (TS28, immunohistochemistry) PMID:18785627
- Nkx1-2 (NK1 homeobox 2): (TS28, RNA in situ) PMID:10681422
- Efna5 (ephrin A5): (TS28, RNA in situ) PMID:10781950
- Adam11 (a disintegrin and metallopeptidase domain 11): (TS28, RNA in situ) PMID:12088751
- Pou3f3 (POU domain, class 3, transcription factor 3): (TS28, immunohistochemistry) PMID:9118797
- Nexmif (neurite extension and migration factor): (TS28, immunohistochemistry) PMID:22531377
- Hip1r (huntingtin interacting protein 1 related): (TS28, RNA in situ) PMID:24712472
- Epha5 (Eph receptor A5): (TS28, knock-in reporter) PMID:19326470
- Plagl1 (pleiomorphic adenoma gene-like 1): (TS28, RNA in situ) PMID:11578877
- Olfm1 (olfactomedin 1): (TS27, RNA in situ) PMID:15927402
- Cntn5 (contactin 5): (TS28, RNA in situ) PMID:28346043
- Flt3 (FMS-like tyrosine kinase 3): (TS28, RNA in situ) PMID:7917833
- Prox1 (prospero homeobox 1): (TS28, RNA in situ) PMID:17117441; (TS28, immunohistochemistry) PMID:17117441
- Manf (mesencephalic astrocyte-derived neurotrophic factor): (TS28, RNA in situ) PMID:18718866
- Slc32a1 (solute carrier family 32 (GABA vesicular transporter), member 1): (TS28, RNA in situ) PMID:35065713
- Esr1 (estrogen receptor 1 (alpha)): (TS28, knock-in reporter) PMID:24739975; (TS27, immunohistochemistry) PMID:10880989; 3 more
- Nrip1 (nuclear receptor interacting protein 1): (TS28, RNA in situ) PMID:35065713
- Bsg (basigin): (TS28, RNA in situ) PMID:9572580
- Tub (TUB bipartite transcription factor): (TS28, RNA in situ) PMID:9700199
- Sox3 (SRY (sex determining region Y)-box 3): (TS28, immunohistochemistry) PMID:23665444
- Cbln2 (cerebellin 2 precursor protein): (TS28, RNA in situ) PMID:16930405
- Pou3f1 (POU domain, class 3, transcription factor 1): (TS28, immunohistochemistry) PMID:9118797
- Cntn6 (contactin 6): (TS27, RNA in situ) PMID:10717476; (TS28, RNA in situ) PMID:10717476
- Cited1 (Cbp/p300-interacting transactivator with Glu/Asp-rich carboxy-terminal domain 1): (TS28, RNA in situ) PMID:17047318
- Cckar (cholecystokinin A receptor): (TS28, knock-in reporter) PMID:35065713; (TS28, RNA in situ) PMID:35065713
- Gpr155 (G protein-coupled receptor 155): (TS28, RNA in situ) PMID:20537985
- Abtb2 (ankyrin repeat and BTB domain containing 2): (TS28, RNA in situ) PMID:35065713
- Mc3r (melanocortin 3 receptor): (TS28, knock-in reporter) PMID:30541071
- Trim25 (tripartite motif-containing 25): (TS28, RNA in situ) PMID:7592654
- Rbfox3 (RNA binding protein, fox-1 homolog (C. elegans) 3): (TS28, immunohistochemistry) PMID:10965153
- Camk1g (calcium/calmodulin-dependent protein kinase I gamma): (TS28, RNA in situ) PMID:12637513; (TS28, RNA in situ) PMID:17056143
- Wfs1 (wolframin ER transmembrane glycoprotein): (TS27, RNA in situ) PMID:24694561; (TS28, RNA in situ) PMID:24694561
- Nr0b1 (nuclear receptor subfamily 0, group B, member 1): (TS28, RNA in situ) PMID:9121493
- Npy (neuropeptide Y): (TS27, immunohistochemistry) PMID:10880989; (TS27, immunohistochemistry) PMID:10022198
- Kcnip2 (Kv channel-interacting protein 2): (TS28, RNA in situ) PMID:16112838
- Tbx3 (T-box 3): (TS28, RT-PCR) PMID:32694784
- Fam237a (family with sequence similarity 237, member A): (TS28, RNA in situ) PMID:35065713
- Ndn (necdin, MAGE family member): (TS28, immunohistochemistry) PMID:10965153
- Atp9b (ATPase, class II, type 9B): (TS28, RNA in situ) PMID:11015572
- Usp8 (ubiquitin specific peptidase 8): (TS28, immunohistochemistry) PMID:20633544
- Gzmk (granzyme K): (TS28, RNA in situ) PMID:10407175
- Pgr (progesterone receptor): (TS28, knock-in reporter) PMID:35065713; (TS28, RNA in situ) PMID:35065713
- Cbln1 (cerebellin 1 precursor protein): (TS28, RNA in situ) PMID:16930405
- Gpr26 (G protein-coupled receptor 26): (TS28, RNA in situ) PMID:17363172
- Herc2 (HECT and RLD domain containing E3 ubiquitin protein ligase 2): (TS28, knock-in reporter) PMID:27528230
- Lsamp (limbic system-associated membrane protein): (TS28, RNA in situ) PMID:24633737
- Gad1 (glutamate decarboxylase 1): (TS28, RNA in situ) PMID:25322942
- Scg5 (secretogranin V): (TS28, RNA in situ) PMID:7824189
- Trerf1 (transcriptional regulating factor 1): (TS28, RNA in situ) PMID:12556907
- Lmo4 (LIM domain only 4): (TS28, RNA in situ) PMID:10512198
- Lepr (leptin receptor): (TS27, RNA in situ) PMID:10854577; (TS28, RNA in situ) PMID:10854577
- Slc17a5 (solute carrier family 17 (anion/sugar transporter), member 5): (TS28, immunohistochemistry) PMID:16023578
- Hrk (harakiri, BCL2 interacting protein (contains only BH3 domain)): (TS27, RNA in situ) PMID:17535852
- Prmt8 (protein arginine N-methyltransferase 8): (TS28, RNA in situ) PMID:17512914
- Dmrtb1 (DMRT-like family B with proline-rich C-terminal, 1): (TS28, RNA in situ) PMID:41630050
- Kcnip1 (Kv channel-interacting protein 1): (TS28, RNA in situ) PMID:16112838
- Atrnl1 (attractin like 1): (TS28, RNA in situ) PMID:14531729
- Med1 (mediator complex subunit 1): (TS28, RNA in situ) PMID:12270043
- Kcnip3 (Kv channel interacting protein 3, calsenilin): (TS28, RNA in situ) PMID:16112838
